# hsa-miR-326

Organism: Homo sapiens
Source: DIANA-TarBase v9

Genes raised by the microRNA, by Immunohistochemistry, Western Blot (2):
- SNAI1 (snail family transcriptional repressor 1)
- ABCB1 (ATP binding cassette subfamily B member 1)

Genes raised by the microRNA, by Western Blot (1):
ITGA5

Targets supported by CLASH (3):
- ZNF746 (zinc finger protein 746)
- ASXL2 (ASXL transcriptional regulator 2)
- ABCF2 (ATP binding cassette subfamily F member 2)

Targets supported by HITS-CLIP (116):
ACTN4, ADCYAP1R1, ANXA11, AOPEP, APBA2, ARHGAP32, ARID1A, ATP2B4, BCL9, BCOR, CACNG3, CADPS2, CDC27, CIZ1, DDX21, DDX3X, DPF2, EIF3CL, EMC8, ERBIN, EXOSC2, FASN, FBP1, FHIP1B, FKBP8,
FMO5, FRMD4A, FRMD6, GFM1, GOLGA4, GPI, GPR155, HDDC2, HECTD4, HERC1, HERC2, HSPH1, IPO7, IQCJ-SCHIP1, JADE1, KAZN, KCNIP4, KDM5C, KIAA1549L, KIRREL3, KLHDC2, LHFPL2, LIMK1, LRP1, LRPPRC,
LRRC41, LRRC8D, MAP3K1, MAP4, MCTP1, MDN1, MEF2A, MLLT1, NCDN, NID1, NIPBL, NOTCH2, NPRL3, NUP160, OGDHL, PAFAH1B1, PCBP2, PDPK1, PLAA, PRKACB, PRPF8, PRR12, PSMB7, PSMC3, PTPN14,
PTPRN, R3HDM1, RABGAP1, RAD51C, RAI1, RBM22, RETREG3, RFXAP, RHOT1, RUFY3, SBNO1, SCHIP1, SEPTIN2, SERBP1, SHTN1, SIPA1L2, SLC20A1, SNF8, SPART, SREK1, SRRT, SRSF11, STAT1, STC2, STX12,
STX1A, SZT2, TICAM1, TPR, TSPYL4, UBR4, UCK2, UFM1, UTRN, VPS13D, WDR11, YJU2B, ZFR, ZNF609, ZNF662, ZNF880

Targets supported by HITS-CLIP, PAR-CLIP (8):
- CBL (Cbl proto-oncogene)
- HSP90AA1 (heat shock protein 90 alpha family class A member 1)
- LARP1 (La ribonucleoprotein 1, translational regulator)
- MACF1 (microtubule actin crosslinking factor 1)
- SEC16A (SEC16 homolog A, endoplasmic reticulum export factor)
- SPTBN1 (spectrin beta, non-erythrocytic 1)
- UBE2Z (ubiquitin conjugating enzyme E2 Z)
- USP9Y (ubiquitin specific peptidase 9 Y-linked)

Targets supported by Immunohistochemistry, Luciferase Reporter Assay, Western Blot, qPCR (1):
HDAC3

Targets supported by Luciferase Reporter Assay (2):
- CD276 (CD276 molecule)
- SMO (smoothened, frizzled class receptor)

Targets supported by PAR-CLIP (236):
NFIX TNRC18 H2AC13 PDE3A HSP90B1 KMT2C MAT2B SPEN CRYBG1 ZNF652 RNF213 ASF1B NUDCD1 YAP1 LCOR EIF2AK2 SEPTIN9 NRP1 GRIN2D TOMM22 CDH2 PELP1 BAZ2B PSME4 ERRFI1
PLOD3 NCOR2 LMNB2 PDE12 RRP12 PLAU RSF1 TUBA1B METTL9 AKT3 NOTCH3 SDE2 ESRRA SLC25A5 UBE4A BRD7 COL6A3 NECTIN2 AHSA1 MEN1 HUWE1 KLHDC4 UBA52 YWHAQ SIX4
AZIN1 MDC1 ARPC2 ZNF362 AGO2 POLA1 ACTR2 S100A6 INAVA KRT86 NONO TRA2B TNPO1 AHNAK HECTD1 NOC2L FCMR SEC24C MLEC SOX12 USP34 TRIB1 IARS1 MIDN PDIA6
ARID5B ZNF180 GANAB DR1 SPCS3 IPO11 KMT2D ASAP1 CLTB EIF3L EHBP1 PPARD LOXL2 OTUD4 PRKCE TCF20 FNDC3B PSMD13 SKI RIOK1 ZNF644 KAT6B PIM3 UPK3BL2 KIAA0232
DUSP3 HIPK2 PES1 DLST EMC1 ZYX PRRC2A FHDC1 ZC3H13 TTLL4 HAS2 ZC3H12A PRRC2B DHX38 OXA1L PACC1 SFPQ MET THBS1 LCP1 BHLHE40 ZNF358 PHLDB2 KLF10 FOXM1
ANKHD1-EIF4EBP3 SMOX GNG12 PDCD4 NGRN CCT7 CCNI RPL4 MAPRE1 SPRED1 SEL1L G3BP1 CDK6 TMBIM6 NENF MBOAT7 CTNNB1 CAPN2 PATL1 NOP10 TXNDC5 ANKIB1 MYH9 ETNK1 ARK2N
CNOT1 E2F7 MATR3 TIMP3 SSR4 RAF1 NUFIP2 SETD5 SRPRA BRD4 ERGIC3 ELMO2 FZD8 DCUN1D1 HR DYNC1H1 PALM2AKAP2 SH3BP4 TRIT1 DSP TPM4 GRIPAP1 SRRM2 ADAM19 LOC128125822
KRT85 USP3 COL4A2 MARK3 PSMD12 PDCD10 CYP1B1 DGKA TMEM41B MTCL2 USP21 MYH14 SEMA7A ETV6 CCND1 HDGF DCAF7 HSP90AB1 PSMD6 CCNY RFWD3 SLC35D1 TOMM70 PTPRF FAM168B
PLP2 FN1 WRAP53 ANKRD40 NOMO1 CALD1 UBE2C UBE2D1 GLO1 SLC9A1 UBA1 JUN CCND2 RBBP5 MUC5B SKIL ENSG00000262660 PEX13 KPNA4 CSE1L RABL6 EFTUD2 DSG2 PICALM H2BC4
SDCBP NFATC2 LRP10 KMT2A SNRPB APP IRS1 EEF1G RPS16 TOP3A CELSR2

Targets supported by PAR-CLIP, qCLASH (1):
- APEX1 (apurinic/apyrimidinic endodeoxyribonuclease 1)

Targets supported by Western Blot (1):
DDX53

Targets supported by qCLASH (4):
EXOSC6, NOB1, TAOK2, ATRIP
